Organism: Homo sapiens
Source: DGIdb

Targets (5):
- GRIK1 (glutamate ionotropic receptor kainate type subunit 1): agonist; GuideToPharmacology
- GRIK2 (glutamate ionotropic receptor kainate type subunit 2): agonist; GuideToPharmacology
- GRIK4 (glutamate ionotropic receptor kainate type subunit 4): agonist; GuideToPharmacology
- GRIK5 (glutamate ionotropic receptor kainate type subunit 5): agonist; GuideToPharmacology
- SLC1A2 (solute carrier family 1 member 2): inhibitor; GuideToPharmacology

Compound: SYM2081
